Disease: 2-aminoadipic 2-oxoadipic aciduria
Species: Rattus norvegicus
Database: Alliance of Genome Resources disease annotations
Description: An amino acid metabolic disorder characterized by defects in L-lysine degradation resulting in variable neurological symptoms but in many cases patients are asymptomatic that has material basis in homozygous or compound heterozygous mutation in the DHTKD1 gene on chromosome 10p14.
Identifier: DOID:0111453
Synonyms: 2-ketoadipic aciduria; AAKAD; alpha-aminoadipic aciduria; alpha-aminoadipic and alpha-ketoadipic aciduria; aminoadipic aciduria; AMOXAD
Parent terms: is a autosomal recessive disease; is a amino acid metabolic disorder
Evidence codes: IEA electronic annotation

Associated genes (1):
- Dhtkd1 (dehydrogenase E1 and transketolase domain containing 1): implicated via orthology, IEA based on DHTKD1 (Hsa), Dhtkd1 (Mmu)
